# Fluvastatin Action Pathway

Organism: Mus musculus
Source: PathWhiz, Enrichment Map gene sets
Note: members projected from human orthologs

Genes (21):
- Acat2 (acetyl-Coenzyme A acetyltransferase 2)
- Cyp51 (cytochrome P450, family 51)
- Dhcr24 (24-dehydrocholesterol reductase)
- Ebp (EBP cholestenol delta-isomerase)
- Fdft1 (farnesyl diphosphate farnesyl transferase 1)
- Fdps (farnesyl diphosphate synthetase)
- Ggps1 (geranylgeranyl diphosphate synthase 1)
- Hmgcr (3-hydroxy-3-methylglutaryl-Coenzyme A reductase)
- Hsd17b7 (hydroxysteroid (17-beta) dehydrogenase 7)
- Idi1 (isopentenyl-diphosphate delta isomerase)
- Lipa (lipase A, lysosomal acid type)
- Lss (lanosterol synthase)
- Msmo1 (methylsterol monoxygenase 1)
- Mvd (mevalonate (diphospho) decarboxylase)
- Mvk (mevalonate kinase)
- Nsdhl (NAD(P) dependent steroid dehydrogenase-like)
- Pmvk (phosphomevalonate kinase)
- Sc5d (sterol-C5-desaturase)
- Soat1 (sterol O-acyltransferase 1)
- Sqle (squalene epoxidase)
- Tm7sf2 (transmembrane 7 superfamily member 2)

Identifier: PW000274
